Organism: Mus musculus
Source: Rat Genome Database disease ontology annotations
Evidence codes: IAGP association of genotype and phenotype; IMP mutant phenotype; ISO sequence orthology

Genes annotated directly (132):
- Aars2 (alanyl-tRNA synthetase 2, mitochondrial): ISO from ClinVar PMID:28492532
- Abcb6 (ATP-binding cassette, sub-family B member 6): ISO from ClinVar PMID:25741868
- Actg1 (actin, gamma, cytoplasmic 1): ISO from ClinVar PMID:24033266
- Actn4 (actinin alpha 4): ISO from ClinVar PMID:25741868
- Adamts17 (ADAM metallopeptidase with thrombospondin type 1 motif 17): ISO from ClinVar PMID:25741868
- Afg2a (AFG2 AAA ATPase homolog A): ISO from ClinVar PMID:25741868
- Ak2 (adenylate kinase 2): ISO from ClinVar PMID:28492532
- Aldh7a1 (aldehyde dehydrogenase family 7, member A1): ISO from ClinVar PMID:25741868
- Alg1 (ALG1 chitobiosyldiphosphodolichol beta-mannosyltransferase): ISO from ClinVar PMID:25741868
- Atrn (attractin): ISO from ClinVar PMID:25741868
- Auh (AU RNA binding protein/enoyl-coenzyme A hydratase): ISO from ClinVar PMID:25741868
- Bap1 (Brca1 associated protein 1): ISO from OMIM; ISO from CTD PMID:21874000; ISO from ClinVar PMID:21874000 | disease progression, ISO PMID:25147369
- Birc7 (baculoviral IAP repeat-containing 7): exacerbates, ISO PMID:31964418
- Brca2 (breast cancer 2, early onset): susceptibility, ISO PMID:22187320
- Cc2d2a (coiled-coil and C2 domain containing 2A): ISO from ClinVar PMID:25741868
- Ccdc88c (coiled-coil domain containing 88C): ISO from ClinVar PMID:18414213
- Cep63 (centrosomal protein 63): ISO from ClinVar PMID:18414213
- Cep83 (centrosomal protein 83): ISO from ClinVar PMID:25741868
- Chd1l (chromodomain helicase DNA binding protein 1-like): ISO from ClinVar PMID:28492532
- Chek2 (checkpoint kinase 2): ISO from ClinVar PMID:21876083
- Clcn2 (chloride channel, voltage-sensitive 2): ISO from ClinVar PMID:25741868
- Coasy (Coenzyme A synthase): ISO from ClinVar PMID:25741868
- Cog2 (component of oligomeric golgi complex 2): ISO from ClinVar PMID:25741868
- Col9a3 (collagen, type IX, alpha 3): ISO from ClinVar PMID:25741868
- Cps1 (carbamoyl-phosphate synthetase 1): ISO from ClinVar PMID:22173106
- Crp (C-reactive protein, pentraxin-related): disease progression, ISO PMID:23057648
- Cubn (cubilin): ISO from ClinVar PMID:25741868
- Cwf19l1 (CWF19 like cell cycle control factor 1): ISO from ClinVar PMID:25741868
- Cyp2d22 (cytochrome P450, family 2, subfamily d, polypeptide 22): ISO from ClinVar PMID:15159443
- Cysltr2 (cysteinyl leukotriene receptor 2): ISO from CTD PMID:27089179
- Dbt (dihydrolipoamide branched chain transacylase E2): ISO from ClinVar PMID:25741868
- Dctn1 (dynactin 1): ISO from ClinVar PMID:19506225
- Dld (dihydrolipoamide dehydrogenase): ISO from ClinVar PMID:25741868
- Dnajc13 (DnaJ heat shock protein family (Hsp40) member C13): ISO from ClinVar PMID:25741868
- Dnajc21 (DnaJ heat shock protein family (Hsp40) member C21): ISO from ClinVar PMID:25741868
- Dnase1l3 (deoxyribonuclease 1-like 3): ISO from ClinVar PMID:25741868
- Dock2 (dedicator of cyto-kinesis 2): ISO from ClinVar PMID:25741868
- Eif1ax (eukaryotic translation initiation factor 1A, X-linked): ISO from CTD PMID:23793026
- Eif2ak4 (eukaryotic translation initiation factor 2 alpha kinase 4): ISO from ClinVar PMID:28492532
- Eno3 (enolase 3, beta muscle): ISO from ClinVar PMID:28492532
- Exosc9 (exosome component 9): ISO from ClinVar PMID:16199547
- Fat1 (FAT atypical cadherin 1): ISO from ClinVar PMID:25741868
- Fbn2 (fibrillin 2): ISO from ClinVar PMID:18414213
- Gfm1 (G elongation factor, mitochondrial 1): ISO from ClinVar PMID:25741868
- Glb1 (galactosidase, beta 1): ISO from ClinVar PMID:10737981
- Gna11 (guanine nucleotide binding protein, alpha 11): ISO from CTD PMID:22733540
- Gnaq (guanine nucleotide binding protein, alpha q polypeptide): ISO from CTD PMID:22733540
- Grm1 (glutamate receptor, metabotropic 1): IAGP from MouseDO
- H2-M2 (histocompatibility 2, M region locus 2): ISO from ClinVar | severity, ISO PMID:9286277
- H2-Q4 (histocompatibility 2, Q region locus 4): severity, ISO PMID:9286277
- Hacd1 (3-hydroxyacyl-CoA dehydratase 1): ISO from ClinVar PMID:28492532
- Hadhb (hydroxyacyl-CoA dehydrogenase trifunctional multienzyme complex subunit beta): ISO from ClinVar PMID:25741868
- Ift122 (intraflagellar transport 122): ISO from ClinVar PMID:25741868
- Ift81 (intraflagellar transport 81): ISO from ClinVar PMID:25741868
- Igf1 (insulin-like growth factor 1): disease progression, ISO PMID:23197685
- Il12rb1 (interleukin 12 receptor, beta 1): ISO from ClinVar PMID:28492532
- Il17rc (interleukin 17 receptor C): ISO from ClinVar PMID:25741868
- Impg1 (interphotoreceptor matrix proteoglycan 1): ISO from ClinVar PMID:28492532
- Inpp5k (inositol polyphosphate 5-phosphatase K): ISO from ClinVar PMID:25741868
- Jag2 (jagged 2): ISO from ClinVar PMID:25741868
- Jmjd6 (jumonji domain containing 6): ISO from CTD PMID:30619488
- Kdm5b (lysine demethylase 5B): severity, ISO PMID:22669717
- Kdr (kinase insert domain protein receptor): disease progression, ISO PMID:21984395
- Kit (Kit proto-oncogene receptor tyrosine kinase): ISO from ClinVar PMID:25741868
- Lacc1 (laccase domain containing 1): ISO from ClinVar PMID:25741868
- Lama1 (laminin, alpha 1): ISO from ClinVar PMID:25741868
- Lama5 (laminin, alpha 5): ISO from ClinVar PMID:25741868
- Lamc3 (laminin gamma 3): ISO from ClinVar PMID:25741868
- Map3k6 (mitogen-activated protein kinase kinase kinase 6): ISO from ClinVar PMID:25741868
- Mapk8ip3 (mitogen-activated protein kinase 8 interacting protein 3): ISO from ClinVar PMID:25741868
- Mbd4 (methyl-CpG binding domain protein 4): ISO from CTD; ISO from ClinVar PMID:25741868 | susceptibility, ISO from OMIM
- Mcam: disease progression, ISO PMID:19958117
- Megf10 (multiple EGF-like-domains 10): ISO from ClinVar PMID:28492532
- Mfn2 (mitofusin 2): ISO from ClinVar PMID:16043786
- Mgat1 (mannoside acetylglucosaminyltransferase 1): ISO from ClinVar PMID:25741868
- Mki67 (antigen identified by monoclonal antibody Ki 67): ISO from ClinVar PMID:25741868
- Mme (membrane metallo endopeptidase): ISO from ClinVar PMID:25741868
- Mrps7 (mitchondrial ribosomal protein S7): ISO from ClinVar PMID:28492532
- Nbea (neurobeachin): ISO from ClinVar PMID:25741868
- Ncor2 (nuclear receptor co-repressor 2): ISO from ClinVar PMID:25741868
- Ndufs4 (NADH:ubiquinone oxidoreductase core subunit S4): ISO from ClinVar PMID:28492532
- Ndufv3 (NADH:ubiquinone oxidoreductase core subunit V3): ISO from ClinVar PMID:24033266
- Nrxn2 (neurexin II): ISO from ClinVar PMID:25741868
- Nt5c3 (5'-nucleotidase, cytosolic III): ISO from ClinVar PMID:25741868
- Nubpl (nucleotide binding protein-like): ISO from ClinVar PMID:28492532
- P3h1 (prolyl 3-hydroxylase 1): ISO from ClinVar PMID:25741868
- Pacs2 (phosphofurin acidic cluster sorting protein 2): ISO from ClinVar PMID:25741868
- Pde10a (phosphodiesterase 10A): ISO from ClinVar PMID:25741868
- Pfkm (phosphofructokinase, muscle): ISO from ClinVar PMID:28492532
- Pgm2 (phosphoglucomutase 2): ISO from ClinVar PMID:25741868
- Phgdh (3-phosphoglycerate dehydrogenase): ISO from ClinVar PMID:25741868
- Piga (phosphatidylinositol glycan anchor biosynthesis, class A): ISO from ClinVar PMID:10087994
- Pign (phosphatidylinositol glycan anchor biosynthesis, class N): ISO from ClinVar PMID:25741868
- Pigt (phosphatidylinositol glycan anchor biosynthesis, class T): ISO from ClinVar PMID:25741868
- Pik3cd (phosphatidylinositol-4,5-bisphosphate 3-kinase catalytic subunit delta): ISO from ClinVar PMID:25741868
- Plcb4 (phospholipase C, beta 4): ISO from CTD PMID:27089179; ISO from ClinVar PMID:31186267
- Polr3a (polymerase (RNA) III (DNA directed) polypeptide A): ISO from ClinVar PMID:25741868
- Ppib (peptidylprolyl isomerase B): ISO from ClinVar PMID:25741868
- Pramex1 (PRAME like, X-linked 1): severity, ISO PMID:27486988
- Recql4 (RecQ protein-like 4): ISO from ClinVar PMID:17576681
- Rpgr (retinitis pigmentosa GTPase regulator): ISO from ClinVar PMID:24033266
- Rps29 (ribosomal protein S29): ISO from ClinVar PMID:25741868
- Scn1b (sodium channel, voltage-gated, type I, beta): ISO from ClinVar PMID:17576681
- Serpine1 (serine (or cysteine) peptidase inhibitor, clade E, member 1): treatment, ISO PMID:9326241
- Serpinf1 (serine (or cysteine) peptidase inhibitor, clade F, member 1): severity, IMP PMID:23793989
- Sf3b1 (splicing factor 3b, subunit 1): ISO from CTD PMID:23313955; ISO from ClinVar PMID:25741868
- Sik1 (salt inducible kinase 1): ISO from ClinVar PMID:25741868
- Skic2 (SKI2 subunit of superkiller complex): ISO from ClinVar PMID:24033266
- Slc39a7 (solute carrier family 39 (zinc transporter), member 7): ISO from ClinVar PMID:25741868
- Slc45a2 (solute carrier family 45, member 2): ISO from ClinVar PMID:18463683
- Smarcal1 (SNF2 related chromatin remodeling ATPase like 1): ISO from ClinVar PMID:25741868
- Stat2 (signal transducer and activator of transcription 2): ISO from ClinVar PMID:25741868
- Stt3a (STT3, subunit of the oligosaccharyltransferase complex, homolog A (S. cerevisiae)): ISO from ClinVar PMID:25741868
- Syne1 (spectrin repeat containing, nuclear envelope 1): ISO from ClinVar PMID:25401298
- Taf15 (TATA-box binding protein associated factor 15): ISO from ClinVar PMID:25741868
- Tcf3 (transcription factor 3): ISO from ClinVar PMID:25741868
- Tcof1 (treacle ribosome biogenesis factor 1): ISO from ClinVar PMID:25741868
- Tfg (Trk-fused gene): ISO from ClinVar PMID:25741868
- Tmem127 (transmembrane protein 127): ISO from ClinVar PMID:25741868
- Trappc9 (trafficking protein particle complex 9): ISO from ClinVar PMID:25741868
- Tsc2 (TSC complex subunit 2): ISO from ClinVar PMID:24033266
- Uchl1 (ubiquitin carboxy-terminal hydrolase L1): ISO from ClinVar PMID:25741868
- Usp18 (ubiquitin specific peptidase 18): ISO from ClinVar PMID:25741868
- Vegfa (vascular endothelial growth factor A): ISO PMID:11914216
- Vldlr (very low density lipoprotein receptor): ISO from ClinVar PMID:25741868
- Vps35 (VPS35 retromer complex component): ISO from ClinVar PMID:25741868
- Washc5 (WASH complex subunit 5): ISO from ClinVar PMID:25741868
- Wdr35 (WD repeat domain 35): ISO from ClinVar PMID:25741868
- Wdr36 (WD repeat domain 36): ISO from ClinVar PMID:28492532
- Whrn (whirlin): ISO from ClinVar PMID:24033266
- Xrcc4 (X-ray repair complementing 4): ISO from ClinVar PMID:28492532
- Zfyve27 (zinc finger, FYVE domain containing 27): ISO from ClinVar PMID:16826525

Genes annotated directly: ISO from ClinVar (665):
1700088E04Rik, 4930558K02Rik, Aatf, Abca2, Abcb5, Abcg1, Accs, Accsl, Acly, Acot12, Acsbg1, Acsl6, Actr1a, Actr8, Adam23, Adam33, Adamts7, Adck2, Adgrb3, Ahctf1, Ahdc1, Ahnak2, Aimp1, Airim, Akr1e1,
Aldh16a1, Alkbh3, Alkbh7, Anapc4, Angel1, Angel2, Ankdd1a, Ankrd6, Anks3, Ap2a1, Apex1, Aplf, Aplp1, Appl2, Araf, Arel1, Arrb1, Art1, Asb2, Asphd2, Astn2, Atat1, Atf7ip, Atf7ip2, Atg12,
Atg2a, Atg4c, Atg9a, Atp13a1, Atp6v0a1, Atp6v1c1, Atrnl1, Atxn3, Atxn7l3, AU021092, Batf3, Bbs4, Bbs7, Bdh1, Bin3, Birc6, Bltp2, Brms1, Brsk2, Btnl1, C1s1, C8g, Caap1, Camta2, Capza1,
Carm1, Cast, Ccdc110, Ccdc13, Ccdc18, Ccdc88a, Cchcr1, Cd2ap, Cd44, Cd6, Cd81, Cdc27, Cdc37, Cdc42bpb, Cdh19, Cdh4, Cdhr2, Cdk15, Cdk16, Cdk2ap1, Cds2, Cdyl, Celf5, Celf6, Cenpi,
Cep131, Cep164, Cep170b, Cep43, Chac1, Chaf1a, Champ1, Chd1, Chpt1, Chtf18, Ciao2b, Cirbp, Cit, Clasp2, Clec16a, Clhc1, Cmtm7, Cnep1r1, Cnn3, Cnot8, Cntln, Cntrl, Col11a2, Col16a1, Colgalt2,
Copa, Copz1, Coq8a, Coro1c, Coro2b, Coxfa4l2, Cpne7, Cpne8, Cpxm2, Cpz, Cracr2a, Creld2, Crocc, Crtac1, Crtc1, Crybg2, Csf1, Csgalnact2, Ctsw, Cux1, Cxxc1, Cyb5r1, Cyfip1, Cyp20a1, Cyth3,
D430041D05Rik, D630003M21Rik, D8Ertd738e, Dcp1b, Ddx18, Ddx5, Ddx54, Ddx60, Decr2, Def8, Dhx30, Dis3l, Dna2, Dnah14, Dnajc4, Dock1, Dph6, Dpy19l2, Dusp11, Dvl3, Dync1h1, Dyrk4, Ech1, Eef1a1, Efcab3,
Efcab6, Ehbp1l1, Ehmt2, Eif2ak1, Eif3d, Eif3f, Eif3i, Eif3l, Emc1, Eml2, Eml3, Endov, Epha5, Ephx2, Erap1, Erc1, Exoc3, Faap100, Fads1, Fam120b, Fam149a, Fam168a, Fam174a, Fam53a, Farp2,
Fbxl18, Fbxo44, Fbxw9, Fermt3, Fip1l1, Firrm, Flrt2, Flywch1, Fmnl2, Fnbp1, Fnta, Foxj3, Foxred1, Frg1, Fry, Fus, Fyn, Fzr1, Gabpb2, Gabrg3, Gart, Gclm, Gcn1, Gem, Gemin5,
Get4, Gfpt2, Gins3, Git2, Glb1l, Glipr2, Glmn, Glt8d1, Gm13754, Gm32168, Gmip, Gnb1l, Golga3, Gpi1, Gpx7, Gramd1a, Greb1, Grp, Gsta3, Gsta4, Gstm2, Gtf2f2, Gtf2ird1, Gtf3c1, Gtf3c3,
Gtpbp4, H2-Ab1, H2-DMb1, H2-M3, H2-Pa, H2-Q1, H2-T25, H2az1, Hdlbp, Hectd1, Hectd3, Helz, Hemk1, Herc2, Hhatl, Hint1, Hnrnpdl, Hnrnpu, Homer3, Hr, Hsp90ab1, Hspbap1, Ica1, Idh1, Ifrd1,
Igsf11, Ikbke, Immp1l, Impa1, Impdh2, Inpp4b, Ints1, Ints3, Ints9, Ip6k2, Ipo4, Irf9, Ist1, Itgax, Itpr3, Jak1, Jpt2, Kank1, Kansl2, Kat2a, Kat8, Kbtbd4, Kcnk2, Kctd9, Kdm2a,
Kif11, Kif13a, Kif17, Kif1c, Kif26b, Kndc1, Kpna4, Kri1, Ktn1, Lamp1, Laptm4a, Lctl, Lefty1, Leng8, Lgals4, Lin7b, Llph, Lman2l, Lmbr1, Lrch4, Lrpprc, Lrrc1, Lrrc45, Lrrc73, Ltbp1,
Lyar, Mad1l1, Mad2l2, Mael, Maf1, Magohb, Maml3, Man2b2, Mapk6, Mapk8ip2, Mapre1, Mark4, Mcm5, Mcm7, Mcm8, Med31, Med8, Mettl8, Mfsd1, Mgat4b, Mgat5, Mgat5b, Mgrn1, Mknk2, Mok,
Mpped2, Mrc2, Mrgbp, Mroh1, Mrpl14, Mrpl24, Mrpl27, Mrpl38, Mthfd1l, Mus81, Mylk4, Myo10, Myo9b, Nae1, Narf, Nat10, Nbeal2, Nckap1, Nectin2, Nedd4, Neo1, Neu3, Nfe2l1, Nfe2l3, Nfx1,
Nlrc5, Nlrp6, Nme4, Nmrk2, Nmt2, Noazfp, Nol6, Nop58, Nploc4, Npm3, Nr2f6, Nrde2, Nsun3, Nup35, Nup54, Obscn, Ocel1, Odf2, Opalin, Oxsr1, P2rx4, P2rx6, Pabpc1, Pamr1, Pank3,
Pank4, Parp4, Pask, Patl1, Paxbp1, Pcbp2, Pcnx1, Pcsk6, Pcsk7, Pdcd11, Pde4dip, Pdxdc1, Pes1, Pfkl, Pfkp, Pgap6, Phactr4, Phf20l1, Pi4ka, Pip4p1, Pithd1, Pkd1l2, Pkn1, Pla1a, Plcg1,
Pld2, Plxnb1, Plxnb2, Plxnb3, Pmel, Pnpt1, Poln, Polrmt, Ppargc1b, Ppfia4, Ppil2, Ppp1r9b, Ppp2r5d, Ppp5c, Ppp6r2, Prex1, Prkca, Prkg2, Prkra, Proser3, Prpf40a, Prpf40b, Prrc2a, Psmd7, Psme1,
Psmf1, Psph, Ptk7, Ptprm, Ptpru, Ptx4, Pus7, Pygb, Pyroxd2, Qki, Qpct, Rab12, Rab17, Rab2b, Rab38, Rabep1, Rap1gap, Rapgef1, Rapgefl1, Rasal2, Rasip1, Raver1, Rbm28, Rbm39, Rbpms,
Rc3h2, Rcl1, Rcor3, Rev3l, Rexo1, Rexo5, Rfc1, Rgs10, Rilpl1, Rnf145, Rnf212, Rpl30, Rplp2, Rps16, Rps6ka2, Rpusd3, Rreb1, Rrp1, Rrp7a, Rxrb, Sap130, Sap18, Sap30bp, Sar1b, Sarnp,
Saxo4, Scfd2, Scpep1, Scyl2, Sec24c, Selenbp1, Sema6a, Senp6, Setd5, Setdb1, Sfswap, Sgk1, Sgsm2, Sgsm3, Shc2, Sidt2, Siglec1, Sipa1, Sipa1l3, Sirpa, Sirt3, Sirt5, Ska2, Slc15a4, Slc25a10,
Slc26a11, Slc29a2, Slc37a3, Slc38a10, Slc38a3, Slc41a3, Slc44a2, Slc66a1, Slc6a15, Slc75a1, Slc7a1, Slc9d1, Slu7, Smc6, Smu1, Smyd3, Smyd4, Snapc4, Snx8, Spag16, Spag7, Spag9, Spata20, Spmip4, Sptbn5,
Ssna1, St3gal4, Stag3, Stard3, Stip1, Stk10, Stk32c, Stkld1, Strn3, Suds3, Suz12, Sv2a, Syne3, Synj2, Taf1c, Taok3, Tap1, Tap2, Tarbp1, Tbc1d16, Tbc1d17, Tbc1d32, Tbc1d5, Tbcd, Tbl1x,
Tbl3, Tcf7, Tcp1, Tesk1, Tex2, Tfpt, Tial1, Tigd3, Timmdc1, Tiprl, Tln1, Tm7sf3, Tmbim6, Tmc6, Tmem106c, Tmem117, Tmem120a, Tmem131l, Tmem141, Tmem165, Tmem266, Tmem63b, Tmem98, Tmtc1, Tmtc4,
Tmx3, Tnfrsf25, Tor2a, Tpr, Tpte, Tpx2, Trappc10, Trf, Trim43a, Troap, Trpc3, Trpm1, Tspan9, Ttc13, Ttc21a, Ttc38, Ttll1, Ttll12, Tube1, Tvp23b, Tyro3, Uaca, Ubqln1, Ubr5, Ubxn1,
Ugdh, Ulk4, Use1, Usp33, Usp34, Usp35, Vash1, Vegfb, Vps13d, Vps37c, Vps4a, Vps52, Vps9d1, Wdr54, Wdr88, Wnk2, Xpo7, Xrcc1, Yae1d1, Ypel3, Ythdc2, Zc3h18, Zc3h7a, Zcchc14, Zfat,
Zfp106, Zfp111, Zfp207, Zfp324, Zfp397, Zfp438, Zfp518b, Zfp597, Zfp703, Zfp78, Zfp873, Zfyve28, Zmym4, Zmym5, Zmynd12

Disease: uveal melanoma
A uveal cancer that has material basis in uvea pigment cells.
Identifier: DOID:6039
Synonyms: melanoma of uvea
Parent terms: is a melanoma; is a uveal cancer
